chaperone-mediated autophagy
Gallus gallus, Gene Ontology annotations

The autophagy process which begins when chaperones and co-chaperones recognize a target motif and unfold the substrate protein. The proteins are then transported to the lysosome where they are degraded.

Identifier: GO:0061684
Synonyms: chaperone-assisted selective autophagy
Parent terms: is a autophagy; is a protein catabolic process
Child terms with annotated genes: protein targeting to lysosome involved in chaperone-mediated autophagy (3)
Aspect: biological process
Evidence codes: IEA electronic annotation; ISS sequence or structural similarity

Genes annotated directly (2):
- HSPA8 (heat shock protein family A (Hsp70) member 8): involved in, IEA
- LAMP2 (lysosomal associated membrane protein 2): involved in, IEA; ISS

Further genes annotated to more specific terms (1):
CLU
